Organism: Homo sapiens
Source: Enrichr library DSigDB
Set type: genes related to a drug: targets, kinase assay hits, perturbation signatures and literature links
Resource: http://tanlab.ucdenver.edu/DSigDB/DSigDBv1.0/

Genes (11):
- AHR (aryl hydrocarbon receptor)
- AR (androgen receptor)
- CYP19A1 (cytochrome P450 family 19 subfamily A member 1)
- EGFR (epidermal growth factor receptor)
- ESR1 (estrogen receptor 1)
- FLT1 (fms related receptor tyrosine kinase 1)
- FLT4 (fms related receptor tyrosine kinase 4)
- KDR (kinase insert domain receptor)
- KIT (KIT proto-oncogene, receptor tyrosine kinase)
- NFE2L2 (NFE2 like bZIP transcription factor 2)
- PPARG (peroxisome proliferator activated receptor gamma)

Gene set: Vatalanib succinate TTD 00011775
